# manganese ion transmembrane transport

Organism: Escherichia coli K-12
Source: Gene Ontology annotations
Aspect: biological process
Evidence codes: IEA electronic annotation

A process in which a manganese ion is transported from one side of a membrane to the other by means of some agent such as a transporter or pore.

Genes annotated directly (1):
- mntP (Mn(2(+)) exporter): involved in, IEA

Further genes annotated to more specific terms (1):
- mntH (Mn(2(+)):H(+) symporter)

Identifier: GO:0071421
Synonyms: manganese ion membrane transport; transmembrane manganese transport
Parent terms: is a manganese ion transport; is a monoatomic cation transmembrane transport
Child terms with annotated genes: manganese ion export across plasma membrane (1); manganese import into cell (1)
